microRNA set: GO0051216 cartilage development
Species: Homo sapiens
Database: miEAA, miRWalk GO mature

microRNAs (100):
hsa-miR-200a-3p, hsa-miR-33a-5p, hsa-miR-122-5p, hsa-miR-484, hsa-miR-106b-3p, hsa-miR-455-3p, hsa-let-7e-5p, hsa-miR-424-5p, hsa-miR-101-3p, hsa-miR-92a-3p, hsa-miR-7-5p, hsa-miR-20b-5p, hsa-mir-520c, hsa-miR-199a-5p, hsa-miR-19b-3p, hsa-miR-19a-3p, hsa-miR-26a-5p, hsa-miR-423-3p, hsa-miR-324-5p, hsa-miR-200c-3p, hsa-miR-18a-5p, hsa-miR-215-5p, hsa-miR-155-5p, hsa-miR-372-3p, hsa-miR-320b,
hsa-miR-145-5p, hsa-miR-199a-3p, hsa-miR-151a-5p, hsa-miR-205-5p, hsa-miR-335-5p, hsa-miR-25-3p, hsa-miR-483-5p, hsa-miR-186-5p, hsa-miR-200b-3p, hsa-let-7a-5p, hsa-miR-30a-5p, hsa-miR-26b-5p, hsa-miR-125a-5p, hsa-miR-324-3p, hsa-miR-328-3p, hsa-miR-339-5p, hsa-miR-204-5p, hsa-let-7b-5p, hsa-miR-192-5p, hsa-miR-302b-3p, hsa-miR-149-5p, hsa-miR-107, hsa-miR-27b-3p, hsa-miR-17-5p, hsa-miR-137-3p,
hsa-miR-519c-3p, hsa-miR-708-5p, hsa-miR-22-3p, hsa-miR-103a-3p, hsa-mir-31, hsa-miR-744-5p, hsa-miR-1-3p, hsa-miR-516a-3p, hsa-miR-29b-3p, hsa-miR-520c-3p, hsa-miR-373-3p, hsa-miR-20a-5p, hsa-miR-608, hsa-miR-194-5p, hsa-miR-16-5p, hsa-miR-31-5p, hsa-miR-216a-5p, hsa-miR-130b-3p, hsa-miR-126-5p, hsa-miR-17-3p, hsa-miR-15b-5p, hsa-miR-499a-5p, hsa-miR-590-5p, hsa-miR-199b-5p, hsa-miR-99b-5p,
hsa-miR-106a-5p, hsa-miR-142-3p, hsa-miR-615-3p, hsa-miR-150-5p, hsa-miR-1296-5p, hsa-miR-21-5p, hsa-miR-34a-5p, hsa-miR-516a-5p, hsa-miR-193b-3p, hsa-miR-331-3p, hsa-miR-320a-3p, hsa-miR-148b-3p, hsa-miR-93-5p, hsa-miR-124-3p, hsa-miR-210-3p, hsa-miR-342-3p, hsa-miR-9-5p, hsa-mir-328, hsa-miR-29a-3p, hsa-miR-505-5p, hsa-miR-10a-5p, hsa-miR-429, hsa-miR-138-5p, hsa-miR-330-3p, hsa-miR-141-3p
